Gene list: Penis agenesis
Species: Homo sapiens
Database: Enrichr library Rare Diseases AutoRIF Gene Lists
Set type: genes associated with a disease
Resource: https://amp.pharm.mssm.edu/geneshot/

Genes (20):
- AIP (AHR interacting HSP90 co-chaperone)
- AMH (anti-Mullerian hormone)
- BORA (BORA aurora kinase A activator)
- CDKN1C (cyclin dependent kinase inhibitor 1C)
- CHD7 (chromodomain helicase DNA binding protein 7)
- CTC1 (CST telomere replication complex component 1)
- CYP11A1 (cytochrome P450 family 11 subfamily A member 1)
- DDT (D-dopachrome tautomerase)
- DYM (dymeclin)
- FGF8 (fibroblast growth factor 8)
- FGFR1 (fibroblast growth factor receptor 1)
- LHCGR (luteinizing hormone/choriogonadotropin receptor)
- MYCN (MYCN proto-oncogene, bHLH transcription factor)
- NR5A1 (nuclear receptor subfamily 5 group A member 1)
- PROKR2 (prokineticin receptor 2)
- RAB3GAP1 (RAB3 GTPase activating protein catalytic subunit 1)
- SAMD9 (sterile alpha motif domain containing 9)
- SF1 (splicing factor 1)
- SRD5A2 (steroid 5 alpha-reductase 2)
- SRY (sex determining region Y)
